GO term: catecholamine uptake
Species: Bos taurus
Database: Gene Ontology annotations
Description: The directed movement of catecholamine into a cell.
Identifier: GO:0090493
Parent terms: is a organic hydroxy compound transport; is a nitrogen compound transport
Child terms with annotated genes: norepinephrine uptake (5); dopamine uptake (8)
Aspect: biological process
Evidence codes: IEA electronic annotation

Genes annotated directly (1):
- SLC6A2 (solute carrier family 6 member 2): involved in, IEA

Further genes annotated to more specific terms (7):
SLC22A3, MAPK15, SLC29A4, SLC6A3, SLC22A1, SLC18A2, SLC22A2
